Gene set: abnormal placenta labyrinth morphology
Species: Mus musculus (genes given as human orthologs)
Database: Harmonizome dataset MPO Gene-Phenotype Associations
Description: any structural anomaly of the placental layers where embryonic blood vessels are surrounded by trophoblast cells and maternal blood, and is the site where the exchange of nutrients and waste products occurs between the maternal and fetal circulation (Mammalian Phenotype Ontology, MP_0001716)
Link: http://www.informatics.jax.org/searches/Phat.cgi?id=MP:0001716
Set type: phenotype
Association: gene-phenotype associations from phenotyping studies of knockout mice
Measurement: association by various assays depending on phenotype

Genes (141):
- ABCA1 (ATP binding cassette subfamily A member 1)
- ADM (adrenomedullin)
- AGO2 (argonaute RISC catalytic component 2)
- AKT1 (AKT serine/threonine kinase 1)
- ALKBH1 (alkB homolog 1, histone H2A dioxygenase)
- ARAP3 (ArfGAP with RhoGAP domain, ankyrin repeat and PH domain 3)
- ARNT (aryl hydrocarbon receptor nuclear translocator)
- ASCL2 (achaete-scute family bHLH transcription factor 2)
- ATF2 (activating transcription factor 2)
- BIRC6 (baculoviral IAP repeat containing 6)
- BRAF (B-Raf proto-oncogene, serine/threonine kinase)
- C3 (complement C3)
- CALCRL (calcitonin receptor like receptor)
- CBS (cystathionine beta-synthase)
- CCN1 (cellular communication network factor 1)
- CDH1 (cadherin 1)
- CDKN1C (cyclin dependent kinase inhibitor 1C)
- CDX2 (caudal type homeobox 2)
- CHM (CHM Rab escort protein)
- CITED1 (Cbp/p300 interacting transactivator with ED-rich tail 1)
- CSF2 (colony stimulating factor 2)
- CTBP2 (C-terminal binding protein 2)
- CUL4B (cullin 4B)
- CXADR (CXADR cell adhesion molecule)
- DDX11 (DEAD/H-box helicase 11)
- DLC1 (DLC1 Rho GTPase activating protein)
- DLK1 (delta like non-canonical Notch ligand 1)
- DLX3 (distal-less homeobox 3)
- DNAJB6 (DnaJ heat shock protein family (Hsp40) member B6)
- DPH3 (diphthamide biosynthesis 3)
- DUSP9 (dual specificity phosphatase 9)
- EGFR (epidermal growth factor receptor)
- EGLN1 (egl-9 family hypoxia inducible factor 1)
- ELAVL1 (ELAV like RNA binding protein 1)
- EPCAM (epithelial cell adhesion molecule)
- ERF (ETS2 repressor factor)
- ERG (ETS transcription factor ERG)
- ERN1 (endoplasmic reticulum to nucleus signaling 1)
- ERVFRD-1 (endogenous retrovirus group FRD member 1, envelope)
- ESRRB (estrogen related receptor beta)
- ESX1 (ESX homeobox 1)
- ETV2 (ETS variant transcription factor 2)
- FBXW8 (F-box and WD repeat domain containing 8)
- FGFR2 (fibroblast growth factor receptor 2)
- FGFRL1 (fibroblast growth factor receptor like 1)
- FGG (fibrinogen gamma chain)
- FOSL1 (FOS like 1, AP-1 transcription factor subunit)
- FOXD3 (forkhead box D3)
- FZD5 (frizzled class receptor 5)
- FZR1 (fizzy and cell division cycle 20 related 1)
- G6PD (glucose-6-phosphate dehydrogenase)
- GAB1 (GRB2 associated binding protein 1)
- GCM1 (GCM transcription factor 1)
- GJB2 (gap junction protein beta 2)
- GJB3 (gap junction protein beta 3)
- GPC3 (glypican 3)
- GRB2 (growth factor receptor bound protein 2)
- HAND1 (heart and neural crest derivatives expressed 1)
- HGF (hepatocyte growth factor)
- HOXA13 (homeobox A13)
- HSD17B2 (hydroxysteroid 17-beta dehydrogenase 2)
- HSF1 (heat shock transcription factor 1)
- HSP90AB1 (heat shock protein 90 alpha family class B member 1)
- HUS1 (HUS1 checkpoint clamp component)
- IL10 (interleukin 10)
- IL11RA (interleukin 11 receptor subunit alpha)
- ITGAV (integrin subunit alpha V)
- ITGB1 (integrin subunit beta 1)
- ITGB3 (integrin subunit beta 3)
- ITGB8 (integrin subunit beta 8)
- LAMA5 (laminin subunit alpha 5)
- LLGL2 (LLGL scribble cell polarity complex component 2)
- MAP2K1 (mitogen-activated protein kinase kinase 1)
- MAP3K3 (mitogen-activated protein kinase kinase kinase 3)
- MAPK1 (mitogen-activated protein kinase 1)
- MAPK14 (mitogen-activated protein kinase 14)
- MAPK7 (mitogen-activated protein kinase 7)
- MED1 (mediator complex subunit 1)
- MED24 (mediator complex subunit 24)
- MET (MET proto-oncogene, receptor tyrosine kinase)
- MLST8 (MTOR associated protein MLST8)
- MPI (mannose phosphate isomerase)
- MYC (MYC proto-oncogene, bHLH transcription factor)
- MYH9 (myosin heavy chain 9)
- NCOA6 (nuclear receptor coactivator 6)
- NODAL (nodal growth differentiation factor)
- NOTCH2 (notch receptor 2)
- NSDHL (NAD(P) dependent 3-beta-hydroxysteroid dehydrogenase NSDHL)
- NUMB (NUMB endocytic adaptor protein)
- OVOL2 (ovo like zinc finger 2)
- PAK4 (p21 (RAC1) activated kinase 4)
- PALB2 (partner and localizer of BRCA2)
- PAXIP1 (PAX interacting protein 1)
- PBRM1 (polybromo 1)
- PDGFB (platelet derived growth factor subunit B)
- PDGFRB (platelet derived growth factor receptor beta)
- PEG10 (paternally expressed 10)
- PKD2 (polycystin 2, transient receptor potential cation channel)
- PLK2 (polo like kinase 2)
- PNPLA6 (patatin like domain 6, lysophospholipase)
- PPARD (peroxisome proliferator activated receptor delta)
- PPARG (peroxisome proliferator activated receptor gamma)
- PRDM1 (PR/SET domain 1)
- PTP4A2 (protein tyrosine phosphatase 4A2)
- RAF1 (Raf-1 proto-oncogene, serine/threonine kinase)
- RB1 (RB transcriptional corepressor 1)
- RBPJ (recombination signal binding protein for immunoglobulin kappa J region)
- RICTOR (RPTOR independent companion of MTOR complex 2)
- RSPO3 (R-spondin 3)
- RTL1 (retrotransposon Gag like 1)
- RXRA (retinoid X receptor alpha)
- SAV1 (salvador family WW domain containing protein 1)
- SDC4 (syndecan 4)
- SENP1 (SUMO specific peptidase 1)
- SETD2 (SET domain containing 2, histone lysine methyltransferase)
- SLC34A2 (solute carrier family 34 member 2)
- SLC8A1 (solute carrier family 8 member A1)
- SNX13 (sorting nexin 13)
- SOCS3 (suppressor of cytokine signaling 3)
- SP3 (Sp3 transcription factor)
- SPINT1 (serine peptidase inhibitor, Kunitz type 1)
- SS18 (SS18 subunit of BAF chromatin remodeling complex)
- SSR3 (signal sequence receptor subunit 3)
- STK11 (serine/threonine kinase 11)
- TAL1 (TAL bHLH transcription factor 1, erythroid differentiation factor)
- TFAP2C (transcription factor AP-2 gamma)
- TGFBR1 (transforming growth factor beta receptor 1)
- TGIF1 (TGFB induced factor homeobox 1)
- TMED2 (transmembrane p24 trafficking protein 2)
- TRIP12 (thyroid hormone receptor interactor 12)
- TTPA (alpha tocopherol transfer protein)
- UBE2L3 (ubiquitin conjugating enzyme E2 L3)
- UBP1 (upstream binding protein 1)
- UBR4 (ubiquitin protein ligase E3 component n-recognin 4)
- VHL (von Hippel-Lindau tumor suppressor)
- VPS53 (VPS53 subunit of GARP complex)
- WASF2 (WASP family member 2)
- WNK1 (WNK lysine deficient protein kinase 1)
- WNT2 (Wnt family member 2)
- XIST (X inactive specific transcript)
- ZFP36L1 (ZFP36 like 1 zinc finger CCCH-type)
